Ferroptosis drivers, FerrDb: gene and evidence
Organism: Homo sapiens
Each line gives the evidence, then the gene.

Ferroptosis was blocked by inhibiting p38 MAPK activation [MAPK14 promotes Ferroptosis; validated; PMID 29436589] Knock-down of MAPK14 suppressed ferroptosis, lipid accumulation and BTB integrity break triggered by MEHP [MAPK14 promotes (p53/SAT1/AlOX15), (p53/SAT1/AlOX15) promotes Ferroptosis; validated; PMID 35447293] -> MAPK14
Increases erastin-induced growth inhibition, whereas depletion of P53RRA decreased erastin-induced growth inhibition [LINC00472 promotes p53, p53 promotes Ferroptosis; validated; PMID 29588351] The results indicated that LINC00472 could affect neuronal cell death by regulating FOXO1, and LINC00472 promoted ferroptosis by promoting abnor_x0002_mal iron accumulation in neuronal cells [LINC00472 inhibits FOXO1, FOXO1 inhibits Ferroptosis; validated; PMID 38574473] -> LINC00472
Inhibition of PRKAA/AMPKalpha diminishes ferroptosis [PRKAA2 promotes (BECN1/SLC7A11), (BECN1/SLC7A11) promotes Ferroptosis; validated; PMID 30057310] Suppression of AMPK impairs SIRT3‐enhanced ferroptosis [PRKAA2 promotes Ferroptosis; validated; PMID 32329068] Results displayed that siAMPK reversed the anti-cancer effects of lupeol, as evidenced by increases of nuclear translocation of NF-kB and inflammatory factor levels, and decreases of apoptosis and ferroptosis [PRKAA2 promotes Ferroptosis; validated; PMID 35486494] Energy-Stress-Mediated AMPK Activation Promotes GPX4-Dependent Ferroptosis through the JAK2/STAT3/P53 Axis in Renal Cancer [PRKAA2 inhibits (JAK2/STAT3), JAK2/STAT3 inhibits p53, p53 inhibits GPX4, GPX4 inhibits Ferroptosis; validated; PMID 36246395] AMPK inhibition alleviates ferroptosis in a PM2.5-induced ALI mouse model [PRKAA2 promotes BECN1, BECN1 inhibits SLC7A11, SLC7A11 inhibits Ferroptosis; deduced; PMID 36137421] -> PRKAA2
Inhibition of PRKAA/AMPKalpha diminishes ferroptosis [PRKAA1 promotes (BECN1/SLC7A11), (BECN1/SLC7A11) promotes Ferroptosis; validated; PMID 30057310] -> PRKAA1
ELAVL1 siRNA led to ferroptosis resistance, whereas ELAVL1 plasmid contributed to classical ferroptotic events [ELAVL1 promotes Ferroptosis; validated; PMID 30081711] Knockdown of ELAVL1 suppresses ferroptosis and H/R injury [ELAVL1 promotes autophagy, autophagy promotes Ferroptosis, ELAVL1 inhibits GPX4, GPX4 inhibits Ferroptosis; validated; PMID 33568052] ELAVL1 promoted ferroptosis by suppressing PINK1 expression [ELAVL1 inhibits PINK1, PINK1 inhibits Ferroptosis; validated; PMID 36173508] -> ELAVL1
Suppresses SLC7A11-mediated cystine uptake and promotes ferroptosis. BAP1 mutants lose their abilities to repress SLC7A11 and to promote ferroptosis [BAP1 inhibits SLC7A11, SLC7A11 inhibits Lipid ROS, Lipid ROS promotes Ferroptosis; validated; PMID 30202049] Promotes ferroptosis induced by class I ferroptosis inducer [BAP1 inhibits SLC7A11, SLC7A11 inhibits Ferroptosis; validated; PMID 30907299] The knockdown of BAP1 could reduce IP3R level and DIM-induced ferroptosis of gastric cancer cells [BAP1 promotes IP3R, IP3R promotes Ferroptosis; validated; PMID 35266886] -> BAP1
Accelerates ferroptosis. Disruption of MRP1 inhibited ferroptosis potently [ABCC1 inhibits GSH, GSH inhibits Ferroptosis; validated; PMID 30726737] ABCC1 high expression promotes ferroptosis in glioblastoma [ABCC1 promotes MRP1, MRP1 promotes Ferroptosis; validated; PMID 35803910] -> ABCC1
Promotes ferroptosis. Binds to LINC0033 and serves as a negative upstream regulator of CBS-mediated ferroptosis inhibition [MIR6852 inhibits CBS, CBS inhibits Ferroptosis; validated; PMID 30787392] -> MIR6852
Inhibition attenuated erastin-induced ferroptosis [ACVR1B inhibits NFE2L2, NFE2L2 inhibits Ferroptosis; validated; PMID 30804470] -> ACVR1B
Inhibition attenuated erastin-induced ferroptosis [TGFBR1 inhibits NFE2L2, NFE2L2 inhibits Ferroptosis; validated; PMID 30804470] Deletion of Hepatic TGFβr1 Repressed ALF-Induced Ferroptosis and Reactive Nitrogen Species Accumulation [TGFBR1 promotes GSK3β, GSK3β inhibits NRF2, NRF2 inhibits Ferroptosis; validated; PMID 35202887] -> TGFBR1
A driver of ferroptosis susceptibility. Ablation reduced susceptibility to ferroptosis [EPAS1 promotes HILPDA, EPAS1 promotes PLIN2, HILPDA promotes PUFA, PLIN2 promotes PUFA, PUFA promotes PUFA-phospholipid hydroperoxides, PUFA-phospholipid hydroperoxides promotes Ferroptosis; validated; PMID 30962421] D-mannose-induced downregulation of HIF-2α inhibits OA progression through suppressing chondrocyte ferroptosis [EPAS1 promotes MDA, MDA promotes Ferroptosis, EPAS1 inhibits GPX4, GPX4 inhibits Ferroptosis; validated; PMID 34561933] Altogether, these results suggested that both HIF-1α and HIF-2α contributed the ferroptosis induction by RXD and the HIF-2α activation may mainly regulate lipid peroxidation during the ferroptosis in chemoresistant GBM cells [EPAS1 promotes Ferroptosis; validated; PMID 36209275] -> EPAS1
Promotes ferroptosis sensitivity downstream of HIF-2alpha [HILPDA promotes PUFA, PUFA promotes PUFA-phospholipid hydroperoxides, PUFA-phospholipid hydroperoxides promotes Ferroptosis; validated; PMID 30962421] -> HILPDA
Re-sensitized HIF-2alpha-null cells to ferroptosis.  Induce ferroptosis sensitivity in cancer cells [HIF1A promotes HILPDA, HIF1A promotes PLIN2, HILPDA promotes PUFA, PLIN2 promotes PUFA, PUFA promotes PUFA-phospholipid hydroperoxides, PUFA-phospholipid hydroperoxides promotes Ferroptosis; validated; PMID 30962421] Hif-1α activation promoted lung epithelial ferroptosis [HIF1A inhibits GPX4, GPX4 inhibits Ferroptosis; validated; PMID 35597117] Altogether, these results suggested that both HIF-1α and HIF-2α contributed the ferroptosis induction by RXD and the HIF-2α activation may mainly regulate lipid peroxidation during the ferroptosis in chemoresistant GBM cells [HIF1A promotes Ferroptosis; validated; PMID 36209275] Propofol inhibited ferroptosis by down-regulating HIF-1α in OGD/R-treated HT22 cells [HIF1A promotes YTHDF1, YTHDF1 promotes BECN1, BECN1 promotes Ferroptosis; validated; PMID 37614036] Consistent with the results of HIF-1α knockdown, BAY87-2243 also inhibited CD- and IKE-induced ferroptosis, including improving cell viability and reducing lipid peroxidation [HIF1A promotes HMOX1, HMOX1 promotes Ferroptosis; validated; PMID 37415103] HIF-α facilitates ferroptosis in yak muscle under postmortem hypoxia [HIF1A promotes Ferroptosis; validated; PMID 39522491] -> HIF1A
Interferon gamma released from CD8+ T cells downregulates the expression of SLC3A2 and SLC7A11, and as a consequence, promotes tumour cell lipid peroxidation and ferroptosis [IFNG inhibits SLC3A2, IFNG inhibits SLC7A11, SLC3A2 promotes System Xc-, SLC7A11 promotes System Xc-, System Xc- promotes Cystine, Cystine inhibits Lipid ROS, Lipid ROS promotes Ferroptosis; validated; PMID 31043744] IFNγ sensitized tumor cells to ferroptosis in vitro [IFNG promotes Lipid ROS, Lipid ROS promotes Ferroptosis, IFNG inhibits System Xc-, System Xc- inhibits Ferroptosis, IFNG promotes ACSL4, ACSL4 promotes Ferroptosis, IFNG inhibits GPX4, GPX4 inhibits Ferroptosis; validated; PMID 34318944] Interferon-γ induces retinal pigment epithelial cell Ferroptosis by a JAK1-2/STAT1/SLC7A11 signaling pathway in Age-related Macular Degeneration [IFNG promotes (JAK1-2/STAT1/SLC7A11), (JAK1-2/STAT1/SLC7A11) promotes Ferroptosis, IFNG inhibits SLC40A1, SLC40A1 inhibits Ferroptosis; validated; PMID 34741776] Arachidonic acid and IFNγ coordinately induce tumor cell ferroptosis via ACSL4 [IFNG promotes ACSL4, ACSL4 promotes Ferroptosis; validated; PMID 35216678] Further analysis suggested that IFNγ enhanced ferroptosis by suppressing the expression of solute carrier family 7 member 11, an important negative regulator of ferroptosis, and this was achieved via activation of the JAK/STAT pathway in NCI‑H295R cells [IFNG promotes JAK/STAT, JAK/STAT inhibits SLC7A11, SLC7A11 inhibits Ferroptosis; validated; PMID 35322867] IFN-γ sensitized cardiomyocytes to ferroptosis [IFNG inhibits (MEK1/2-ERK1/2), (MEK1/2-ERK1/2) promotes GPX4, GPX4 inhibits Ferroptosis; validated; PMID 36216021] Therefore, IFN-γ/TNF-α can also activate ferroptosis by upregulating ACSL4 expression in keratinocytes, thereby promoting the inflammatory response [IFNG promotes ACSL4, ACSL4 promotes Ferroptosis; validated; PMID 35868067] CD4 T cell-secreted IFN-γ in Sjögren's syndrome induces salivary gland epithelial cell ferroptosis [IFNG promotes Ferroptosis; validated; PMID 38471652] -> IFNG
Essential for ferroptosis. Inhibition blocked ferroptotic cell death induced by RSL3/erastin [ANO6 promotes Ferroptosis; validated; PMID 31060306] ANO6 (TMEM16F) inhibits gastrointestinal stromal tumor growth and induces ferroptosis [ANO6 inhibits SLC7A11, SLC7A11 inhibits Ferroptosis; validated; PMID 38756246] -> ANO6
Overexpression of adipose lipin‐1 in mice facilitated the onset of hepatic ferroptosis [LPIN1 promotes Ferroptosis; validated; PMID 31061954] -> LPIN1
Required for erastin-induced ferroptosis. Knockdown of HMGB1 decreased erastin-induced cell death [HMGB1 promotes Ferroptosis; validated; PMID 31105999] Collectively, these data revealed the suppression of HMGB1 prevents against glucose-induced ferroptosis in mesangial cells [HMGB1 promotes lactate dehydrogenase, lactate dehydrogenase promotes Ferroptosis, HMGB1 promotes Lipid ROS, Lipid ROS promotes Ferroptosis, HMGB1 promotes ACSL4, ACSL4 promotes Ferroptosis, HMGB1 inhibits GPX4, GPX4 inhibits Ferroptosis, HMGB1 inhibits Nrf2, Nrf2 inhibits Ferroptosis; validated; PMID 33565572] HMGB1 Depletion Rescued HI-Induced Neuronal Ferroptosis [HMGB1 inhibits GPX4, GPX4 inhibits Ferroptosis; validated; PMID 35432719] Cytoplasmic HMGB1 induces renal tubular ferroptosis after ischemia/reperfusion [HMGB1 promotes ACSL4, ACSL4 promotes Ferroptosis; validated; PMID 36731154] These findings show that HMGB1 serves as a ferroptosis inducer by upregulating hepcidin in astrocytes and thus aggravates acute damage in the postischemic brain [HMGB1 promotes Ferroptosis; validated; PMID 37907744] HMGB1 inhibition blocks ferroptosis and oxidative stress to ameliorate sepsis-induced acute lung injury by activating the Nrf2 pathway [HMGB1 inhibits Nrf2, Nrf2 inhibits Ferroptosis; validated; PMID 38837857] Knockdown of HMGB1 reduces the ferroptosis of HL60/C cells [HMGB1 promotes ACSL4, ACSL4 promotes Ferroptosis; validated; PMID 39575456] METTL3 depletion alleviated cartilage damage, the inflammatory response, ferroptosis and knee pain in KOA model rats, and these effects were reversed by the addition of HMGB1 [HMGB1 promotes Ferroptosis; validated; PMID 39129231] -> HMGB1
Overexpression increased ROS generation and enhanced erastin-induced ferroptosis, whereas knockdown inhibited erastin-induced ferroptosis [TNFAIP3 promotes ACSL4, ACSL4 promotes Lipid ROS, TNFAIP3 inhibits GPX4, GPX4 inhibits Lipid ROS, Lipid ROS promotes Ferroptosis; validated; PMID 31160087] Western blot further confirmed that sh-A20 BV2 cells inhibited OGD/R-induced ferroptosis [TNFAIP3 promotes (IκBα/NFκB/iNOS), (IκBα/NFκB/iNOS) promotes Ferroptosis; validated; PMID 36891829] In conclusion, our findings demonstrate that TNFAIP3 deficiency inhibits neuronal cell ferroptosis and ameliorates cognitive impairment caused by traumatic brain injury and demonstrate its potential applicability in the treatment of traumatic brain injury [TNFAIP3 inhibits ACSL3, ACSL3 inhibits Ferroptosis; validated; PMID 39743027] -> TNFAIP3
Knockdown inhibited ferroptosis [TLR4 promotes Ferroptosis; validated; PMID 31196626] Inhibition of TLR4 prevents the activation of ferroptosis following HIBD [TLR4 inhibits SLC7A11, SLC7A11 inhibits Ferroptosis, TLR4 inhibits GPX4, GPX4 inhibits Ferroptosis, TLR4 promotes oxidative stress, oxidative stress promotes Ferroptosis, TLR4 promotes mitochondrial injury, mitochondrial injury promotes Ferroptosis; validated; PMID 34343528] Panx1 and TLR4 are suggested to induce ferroptosis in PE via SLC7A11-mediated signaling pathways, offering a novel perspective on PE pathogenesis and novel diagnostic tools for PE [TLR4 inhibits SLC7A11, SLC7A11 inhibits Ferroptosis; validated; PMID 35325354] Inhibition of TLR4 Alleviates Ferroptosis of Cardiomyocytes Induced by HS [TLR4 promotes NF-κB, NF-κB promotes Ferroptosis; validated; PMID 36903542] -> TLR4
Promotes ferroptosis induced by erastin [ATF3 inhibits SLC7A11, SLC7A11 promotes System Xc-, System Xc- promotes GSH, GSH inhibits Lipid ROS, Lipid ROS promotes Ferroptosis; validated; PMID 31273299] However, ATF3 elevated ferroptosis in SGC7901/DDP and BGC823/DDP cells [ATF3 promotes Lipid ROS, Lipid ROS promotes Ferroptosis, ATF3 promotes MDA, MDA promotes Ferroptosis, ATF3 inhibits GSH, GSH inhibits Ferroptosis, ATF3 inhibits Nrf2/Keap1 pathway, Nrf2/Keap1 pathway inhibits Ferroptosis; validated; PMID 34098867] Taken together, ATF3 contributes to brucine-induced glioma cell ferroptosis via increasing H2O2 and iron [ATF3 promotes NOX4, NOX4 promotes H2O2, H2O2 promotes Ferroptosis, ATF3 promotes SOD1, SOD1 promotes H2O2, H2O2 promotes Ferroptosis, ATF3 inhibits SLC7A11, SLC7A11 inhibits H2O2, H2O2 promotes Ferroptosis; validated; PMID 34112960] Silencing ATF3 Might Delay TBHP-Induced Intervertebral Disc Degeneration by Repressing NPC Ferroptosis, Apoptosis, and ECM Degradation [ATF3 promotes Ferroptosis; validated; PMID 35480873] The results showed that knockdown of ATF3 reversed the changes of osteoblasts induced by HG (mitochondrial membrane potential decreased, GPX4 expression decreased, and ROS and lipid peroxide levels increased) (Figures 3(a) and 5(a)–5(e)), indicating that ATF3 knockdown attenuated ferroptosis [ATF3 inhibits GPX4, GPX4 inhibits Ferroptosis; validated; PMID 36340581] ATF3 promotes ferroptosis in sorafenib-induced cardiotoxicity by suppressing Slc7a11 expression [ATF3 inhibits Slc7a11, Slc7a11 inhibits Ferroptosis; validated; PMID 36210815] Knockdown of circSLC8A1 or ATF3 inhibited Mg2+-free-induced human neurons-hippocampal cell ferroptosis [ATF3 promotes Ferroptosis; validated; PMID 37918704] Knockdown of ATF3 suppresses the progression of ischemic stroke through inhibiting ferroptosis [ATF3 promotes Ferroptosis; validated; PMID 36743288] ATF3 silencing mitigates ferroptosis and improves osteogenic differentiation in LPS-induced hPDLSCs [ATF3 promotes Ferroptosis; validated; PMID 38991270] -> ATF3
Essential for ferroptosis. Genetic knockdown and chemical inhibition of ATM both suppress ferroptotic cell death [ATM inhibits MTF1, MTF1 promotes FTL, MTF1 promotes FTH1, FTL inhibits Ferroptosis, FTH1 inhibits Ferroptosis; validated; PMID 31320750] Taken together, we found ATM inhibition protects against ferroptosis by reducing the labile iron pool [ATM inhibits FPN1, FPN1 inhibits Fe, ATM inhibits FTH1, FTH1 inhibits Fe, ATM inhibits FTL, FTL inhibits Fe, Fe promotes Ferroptosis, ATM inhibits GPX4, GPX4 inhibits Ferroptosis, ATM inhibits SLC40A1, SLC40A1 inhibits Fe, Fe promotes Ferroptosis; validated; PMID 31320750] Overexpressing ATM deteriorated ferroptosis induced by erastin, but QEP inhibited it. (H) QEP improved cell viability [ATM inhibits GPX4, GPX4 inhibits Ferroptosis; validated; PMID 35865965] Pharmacological inhibition or genetic ablation of ATM significantly antagonizes ferroptosis [ATM promotes NCOA4, NCOA4 promotes Ferroptosis; validated; PMID 36752571] -> ATM
Makes cells more sensitive to ferroptosis. Cells lacking YAP were no longer sensitised to ferroptosis [YAP promotes ACSL4, ACSL4 promotes Ferroptosis, YAP promotes TFRC,  TFRC promotes Ferroptosis; validated; PMID 31341276] Moreover, YAP silencing suppressed ferroptosis by downregulating ACSL4 expression, thereby attenuating calcium oxalate crystal-induced renal fibrosis [YY1AP1 promotes ACSL4, ACSL4 promotes Ferroptosis; validated; PMID 37893066] Importantly, we also show that knocking down Yap expression significantly reduces iron accumulation in the liver by upregulating Hamp expression, and can reduce liver injury in Hdac3-LKO mice by inhibiting ferroptosis [YY1AP1 inhibits Hamp, Hamp inhibits Ferroptosis; validated; PMID 38034086] -> YY1AP1
Inhibiting EGLN2 activation diminished ferroptotic tumor cell death [EGLN2 inhibits HIF1A, HIF1A  inhibits Lipid ROS, Lipid ROS promotes Ferroptosis; validated; PMID 31355331] -> EGLN2
Overexpression exacerbates cell death, knockdown inhibits ferroptosis [MIOX inhibits GPX4, GPX4 inhibits Ferroptosis, MIOX inhibits GSH, GSH inhibits Ferroptosis; validated; PMID 31437128] -> MIOX
TAZ removal confers ferroptosis resistance, whereas overexpression of TAZS89A sensitizes cells to ferroptosis [TAZ promotes EMP1, EMP1 promotes NOX4, NOX4 promotes Lipid ROS, Lipid ROS promotes Ferroptosis; validated; PMID 31484063] TAZ removal confers ferroptosis resistance, while TAZS89A overexpression sensitizes cells to ferroptosis [TAZ promotes ANGPTL4, ANGPTL4 promotes NOX2, NOX2 promotes Ferroptosis; validated; PMID 31641008] -> TAFAZZIN
